Baraitser-Winter syndrome 2
Saccharomyces cerevisiae S288C, Alliance of Genome Resources disease annotations

A Baraitser-Winter syndrome that has material basis in heterozygous mutation in the ACTG1 gene on chromosome 17q25.

Identifier: DOID:0081113
Synonyms: BRWS2
Parent terms: is a autosomal dominant disease; is a Baraitser-Winter syndrome
Evidence codes: IEA electronic annotation

Associated genes (1):
- ACT1 (actin): implicated via orthology, IEA based on ACTG1 (Hsa)
